cell-cell adhesion mediated by cadherin (GO:0044331)
Homo sapiens, miEAA, GO Annotations indirect mature

microRNAs (316):
hsa-miR-22-5p, hsa-miR-487a-5p, hsa-miR-1266-3p, hsa-miR-224-5p, hsa-miR-128-3p, hsa-miR-557, hsa-miR-8082, hsa-miR-3689b-3p, hsa-miR-6809-3p, hsa-miR-6879-5p, hsa-miR-3927-3p, hsa-miR-4659a-3p, hsa-miR-411-5p, hsa-miR-3913-5p, hsa-miR-6734-5p, hsa-miR-4632-5p, hsa-miR-1915-5p, hsa-miR-3688-3p, hsa-miR-200c-5p, hsa-miR-204-5p, hsa-miR-615-3p, hsa-miR-7113-3p, hsa-miR-124-3p, hsa-miR-335-5p, hsa-miR-7843-5p,
hsa-miR-7106-5p, hsa-miR-98-5p, hsa-miR-208b-5p, hsa-miR-4664-5p, hsa-miR-3074-5p, hsa-miR-7845-5p, hsa-miR-6778-5p, hsa-miR-20b-3p, hsa-miR-3916, hsa-miR-570-3p, hsa-miR-4259, hsa-miR-629-3p, hsa-miR-4491, hsa-miR-6766-5p, hsa-miR-7110-3p, hsa-miR-6129, hsa-miR-6739-3p, hsa-miR-6086, hsa-miR-4691-3p, hsa-miR-582-3p, hsa-miR-513a-5p, hsa-miR-211-5p, hsa-miR-4772-3p, hsa-miR-6720-3p, hsa-miR-6818-5p,
hsa-miR-199a-5p, hsa-miR-8056, hsa-miR-3154, hsa-miR-346, hsa-miR-6071, hsa-miR-3183, hsa-miR-3667-3p, hsa-miR-3934-5p, hsa-miR-651-3p, hsa-miR-27b-5p, hsa-miR-200c-3p, hsa-miR-3126-5p, hsa-miR-216a-3p, hsa-miR-194-3p, hsa-miR-6731-5p, hsa-miR-302f, hsa-miR-92a-2-5p, hsa-miR-25-3p, hsa-miR-143-3p, hsa-miR-6812-5p, hsa-miR-5680, hsa-miR-7-1-3p, hsa-miR-1277-5p, hsa-miR-30a-5p, hsa-miR-10a-5p,
hsa-miR-6089, hsa-miR-663a, hsa-miR-6781-5p, hsa-miR-27a-3p, hsa-miR-383-3p, hsa-miR-873-5p, hsa-miR-6742-5p, hsa-miR-26a-5p, hsa-miR-4326, hsa-miR-7156-5p, hsa-miR-129-5p, hsa-miR-3681-3p, hsa-miR-4635, hsa-miR-4425, hsa-miR-1252-5p, hsa-miR-29b-3p, hsa-miR-3159, hsa-miR-6735-5p, hsa-miR-4752, hsa-miR-608, hsa-miR-33b-5p, hsa-miR-331-3p, hsa-miR-27b-3p, hsa-miR-4763-3p, hsa-miR-548c-3p,
hsa-miR-218-5p, hsa-miR-6780a-5p, hsa-miR-5584-5p, hsa-miR-6769b-3p, hsa-miR-377-5p, hsa-miR-409-3p, hsa-miR-4768-5p, hsa-miR-15b-5p, hsa-miR-3122, hsa-miR-2116-5p, hsa-miR-5585-3p, hsa-miR-6867-3p, hsa-miR-412-3p, hsa-miR-510-5p, hsa-miR-125a-3p, hsa-miR-6792-3p, hsa-miR-4469, hsa-miR-8485, hsa-miR-338-3p, hsa-miR-181a-5p, hsa-miR-5588-3p, hsa-miR-574-5p, hsa-miR-297, hsa-miR-6875-5p, hsa-miR-4433a-5p,
hsa-miR-4755-5p, hsa-miR-6721-5p, hsa-miR-642a-5p, hsa-miR-4767, hsa-miR-4436b-3p, hsa-miR-4273, hsa-miR-4708-3p, hsa-miR-759, hsa-miR-6081, hsa-miR-5581-5p, hsa-miR-6788-5p, hsa-miR-6882-3p, hsa-miR-513b-5p, hsa-miR-6867-5p, hsa-miR-1236-3p, hsa-miR-4657, hsa-miR-367-5p, hsa-miR-6507-5p, hsa-miR-3185, hsa-miR-7977, hsa-miR-4723-3p, hsa-miR-6737-5p, hsa-miR-6817-3p, hsa-miR-6785-5p, hsa-miR-4667-3p,
hsa-miR-17-5p, hsa-miR-149-3p, hsa-miR-6756-5p, hsa-miR-3162-5p, hsa-miR-4713-5p, hsa-miR-2276-3p, hsa-miR-5010-3p, hsa-miR-450b-5p, hsa-miR-4297, hsa-miR-4795-3p, hsa-miR-9-5p, hsa-miR-605-3p, hsa-miR-421, hsa-miR-3918, hsa-miR-23a-3p, hsa-miR-603, hsa-miR-376b-5p, hsa-miR-6831-5p, hsa-miR-541-5p, hsa-miR-4686, hsa-miR-6892-3p, hsa-miR-4761-5p, hsa-miR-223-5p, hsa-miR-4455, hsa-miR-92a-3p,
hsa-miR-1203, hsa-miR-507, hsa-miR-4685-3p, hsa-miR-6875-3p, hsa-miR-4691-5p, hsa-miR-1323, hsa-miR-7152-5p, hsa-miR-193b-3p, hsa-miR-4533, hsa-miR-6873-3p, hsa-miR-6787-5p, hsa-miR-1304-3p, hsa-miR-31-3p, hsa-miR-4433b-5p, hsa-miR-5690, hsa-miR-216b-3p, hsa-miR-30c-2-3p, hsa-miR-1207-5p, hsa-miR-623, hsa-miR-4677-5p, hsa-miR-4646-3p, hsa-miR-3161, hsa-miR-6874-5p, hsa-miR-6862-5p, hsa-miR-138-5p,
hsa-miR-6747-5p, hsa-miR-124-5p, hsa-miR-4651, hsa-miR-33a-5p, hsa-miR-218-1-3p, hsa-miR-3972, hsa-miR-6515-3p, hsa-miR-4253, hsa-miR-6124, hsa-miR-567, hsa-miR-6132, hsa-miR-587, hsa-miR-1229-3p, hsa-miR-219a-1-3p, hsa-miR-6130, hsa-miR-450a-1-3p, hsa-miR-6834-5p, hsa-miR-4534, hsa-miR-4511, hsa-miR-26a-2-3p, hsa-miR-887-5p, hsa-miR-3691-5p, hsa-miR-194-5p, hsa-miR-145-5p, hsa-miR-1237-3p,
hsa-miR-34c-5p, hsa-miR-148b-3p, hsa-miR-6127, hsa-miR-506-3p, hsa-let-7e-5p, hsa-miR-6836-5p, hsa-miR-1244, hsa-miR-342-5p, hsa-miR-1-3p, hsa-miR-147a, hsa-miR-6883-5p, hsa-miR-132-3p, hsa-miR-4464, hsa-miR-1273h-5p, hsa-miR-1233-5p, hsa-miR-4512, hsa-miR-599, hsa-miR-101-3p, hsa-miR-3680-3p, hsa-miR-4659b-3p, hsa-miR-5196-5p, hsa-miR-6513-5p, hsa-miR-6819-5p, hsa-miR-203a-3p, hsa-miR-93-3p,
hsa-miR-5006-3p, hsa-miR-6779-5p, hsa-miR-26b-5p, hsa-miR-4776-3p, hsa-miR-3689a-3p, hsa-miR-6845-3p, hsa-miR-3714, hsa-miR-4719, hsa-miR-4307, hsa-miR-3978, hsa-miR-3689c, hsa-miR-125b-5p, hsa-miR-2276-5p, hsa-miR-6748-5p, hsa-miR-324-3p, hsa-miR-4747-5p, hsa-miR-4510, hsa-miR-6499-5p, hsa-miR-2355-5p, hsa-miR-6133, hsa-miR-512-5p, hsa-miR-487b-5p, hsa-miR-4287, hsa-miR-8068, hsa-miR-2114-5p,
hsa-miR-3178, hsa-miR-6878-5p, hsa-miR-7111-3p, hsa-miR-4796-3p, hsa-miR-888-5p, hsa-miR-6832-3p, hsa-miR-371a-5p, hsa-miR-30c-1-3p, hsa-miR-30b-3p, hsa-miR-578, hsa-miR-155-5p, hsa-miR-1908-5p, hsa-miR-208a-5p, hsa-miR-6833-3p, hsa-miR-6749-3p, hsa-miR-526b-5p, hsa-miR-6741-3p, hsa-miR-30c-5p, hsa-miR-9-3p, hsa-miR-5011-5p, hsa-miR-764, hsa-miR-4284, hsa-miR-376c-5p, hsa-miR-29c-3p, hsa-miR-1226-5p,
hsa-miR-1202, hsa-miR-1470, hsa-miR-3134, hsa-miR-544a, hsa-miR-548m, hsa-miR-511-3p, hsa-miR-24-3p, hsa-miR-5571-5p, hsa-miR-8085, hsa-miR-190a-3p, hsa-miR-6799-5p, hsa-miR-3148, hsa-miR-6768-5p, hsa-miR-3692-5p, hsa-miR-153-5p, hsa-miR-4728-5p
